Organism: Homo sapiens
Source: Enrichr library ARCHS4 TFs Coexp
Set type: genes whose expression correlates most with the named gene across public RNA-seq samples
Resource: http://amp.pharm.mssm.edu/archs4

Genes (299):
ABCA7, ABHD17A, ACAP1, ADCY7, AKAP17A, AKNA, ALOX5, ANAPC2, ANXA11, AP5B1, APBB1IP, ARAP1, ARHGAP25, ARHGAP27, ARHGAP30, ARHGAP4, ARHGAP45, ARHGAP9, ARHGEF1, ARHGEF2, ARID5A, ARRDC2, ARSA, ATP2A3, BCL2,
BCL3, BLK, BTG1, BTK, BTLA, CARMIL2, CCDC69, CCDC88B, CCDC88C, CCM2, CCND3, CD19, CD22, CD37, CD3E, CD4, CD48, CD5, CD53, CD6, CD79A, CD84, CDC42SE1, CH507-9B2.1, CLASRP,
CLCN7, CLEC17A, CORO1A, CORO7, CRTC2, CSK, CTB-133G6.1, CTD-2207O23.3, CTDSP1, CXCR5, CYB561A3, CYBA, CYBC1, CYTH1, CYTH4, DBNL, DCAF15, DEF6, DENND1C, DENND4B, DGKZ, DNM2, DOCK2, DOCK8, DOK3,
DPP7, EHBP1L1, EHD1, EML3, ENGASE, ETS1, EVL, FAM53B, FAM78A, FBRS, FCGR2B, FCMR, FCRL1, FCRL3, FERMT3, FGD3, FGR, FHOD1, FLI1, FMNL1, FNBP1, GAK, GBP2, GGA3, GMIP,
GNAI2, GPSM3, GRAMD1A, GRAP, GRAPL, GRB2, GRK2, GRK6, HCLS1, HDAC10, HDAC7, HIVEP2, HLA-A, HLA-B, HLA-DRB1, HLA-E, ICAM3, IGHD, IGHM, IKZF1, IKZF3, IL10RA, IL16, IL4R, INPP5D,
IRF5, ITGAL, ITGB2, ITK, ITPKB, JADE2, JAK3, JUNB, JUND, KCNAB2, KDM6B, KIAA0040, KLF13, KLF2, LAPTM5, LCP1, LCP2, LENG8, LGALS9, LIMD2, LRCH4, LSP1, LYN, MAN2B1, MAP4K1,
MAP4K2, MAPKAPK2, MED15, MEF2D, MGAT1, MICAL1, MKNK2, MLLT6, MOB2, MOB3A, MSN, MYO1G, MYO9B, NCF1C, NCKAP1L, NFKB1, NFKB2, NLRC5, NOP53, NRROS, NUP210, OGFR, P2RX5, P2RY8, PACS1,
PARP10, PARP12, PARVG, PAX5, PBXIP1, PDCD1, PGGHG, PIK3AP1, PIK3CD, PIK3R5, PILRA, PIM3, PKN1, PLCB2, PLEKHA2, PLEKHM2, PLEKHO1, PLEKHO2, PNRC1, PPM1M, PPP1R16B, PPP1R18, PPP1R9B, PPP6R1, PPTC7,
PRKCD, PRKCH, PRKD2, PSD4, PSTPIP1, PTK2B, PTPN6, PTPRCAP, PTPRJ, RAB43, RAC2, RAPGEF1, RASA3, RASAL3, RASGRP2, RASSF5, RBM38, RCSD1, RELB, RELT, REXO1, RFTN1, RHOG, RIN3, RNASET2,
RNF166, RNPEPL1, RP11-330H6.5, RP11-564A8.8, RPS6KA1, RUNX3, SASH3, SBNO2, SEMA4D, SEPTIN6, SEPTIN9, SF1, SH3BP1, SH3TC1, SHKBP1, SIGLEC10, SIPA1, SMAP2, SNX20, SPI1, SPOCK2, STAT5A, STAT6, STIM1, STK10,
STK40, STX11, STXBP2, SUN2, SYK, SYNGR2, SYVN1, TAGAP, TAP2, TBC1D10C, TCF7, TCIRG1, TEPSIN, TFEB, TGFB1, THEMIS2, TICAM1, TLE5, TLN1, TMC6, TMC8, TMEM259, TNFRSF14, TNFRSF1B, TNIP1,
TOM1, TRABD, TRAF1, TRAPPC10, TWF2, TYK2, TYMP, UBA7, UBALD2, UNC13D, UNC93B1, USF2, VAV1, WAS, WDFY4, WDR81, WDTC1, WIPF1, XAB2, ZAP70, ZC3H12A, ZMIZ2, ZNF316, ZNF865

Gene list: NFATC1 human tf ARCHS4 coexpression
